Organism: Saccharomyces cerevisiae S288C
Source: Alliance of Genome Resources disease annotations
Evidence codes: IEA electronic annotation

Associated genes (5):
- CTA1 (catalase A): marker via orthology, IEA based on CAT (Hsa)
- CTT1 (catalase T): marker via orthology, IEA based on CAT (Hsa)
- MET12 (methylenetetrahydrofolate reductase (NAD(P)H) MET12): implicated via orthology, IEA based on MTHFR (Hsa)
- MET13 (methylenetetrahydrofolate reductase (NAD(P)H) MET13): implicated via orthology, IEA based on MTHFR (Hsa)
- STE6 (ATP-binding cassette a-factor transporter STE6): implicated via orthology, IEA based on ABCB1 (Hsa)

Disease: familial Mediterranean fever
An autoinflammatory disease characterized by recurrent episodes of fever and acute inflammation of the membranes lining the abdomen, joints and lungs; that has material basis in mutations in the MEFV gene, which encodes the protein pyrin.
Identifier: DOID:2987
Synonyms: benign paroxysmal peritonitis; Familial Paroxysmal Polyserositis; FAMILIAL PERIODIC FEVER; FMF; Periodic Disease; periodic diseases
Parent terms: is a autosomal genetic disease; is a Hereditary Autoinflammatory Diseases
